Gene set: BUD31
Species: Homo sapiens
Database: Harmonizome dataset Pathway Commons Protein-Protein Interactions
Description: BUD31 homolog (S. cerevisiae).  (NCBI Entrez Gene Database, 8896)
Link: http://www.ncbi.nlm.nih.gov/gene/8896
Set type: interacting protein
Association: protein-protein associations from low-throughput or high-throughput protein-protein interaction data
Measurement: association by data aggregation

Genes (417):
HNRNPA1, CSTF3, CKAP5, PNO1, SF3A1, HNRNPA0, MRPS9, RBM27, EWSR1, RPL31, RTCB, RPL19, THRAP3, KPNA2, DDX46, NUCLEOLIN, POLDIP3, RBM22, HNRNPD, TARDBP, LARP4, LARS1, HDLBP, FBL, LARP1,
EIF3L, NAA38, CAPRIN1, SSB, HNRNPR, POLD1, FMR1, ZNF787, CFAP410, ATP5F1C, DAZAP1, RPS29, EIF3A, DHX8, FASTKD2, IFI16, ILF3, DHX9, HNRNPF, SLC25A3, RFC3, RPL23, TRMT112, EIF3B, EIF3G,
HNRNPL, DDX42, RPL8, HTATSF1, RPS2, MRPS23, MRPS18B, PUF60, PCLAF, RPL23A, FGFBP1, KCNAB2, G3BP2, BUD23, SRPRB, DARS2, SF3A2, RPL7A, RPL35, SREK1, AIMP2, RARS1, LRRC59, EIF3M, PKP3,
DDX6, RPL27A, CCAR1, CKAP4, RARS2, TRIM55, SRRT, MRM1, SRSF3, RPS15A, UBAP2L, HNRNPDL, BMI1, XAB2, POLR2E, H1-4, SGPL1, YTHDF3, DDX5, CHCHD1, DBR1, DDX47, TPBG, CELF1, RBM19,
RPL26, RBM15, C1QBP, MRPS35, TUBB, EIF3C, TPR, LAD1, PPP1CA, GAPDH, HMGB2, DIS3, TSLIG3B, POLR2B, PRKDC, RBM10, EIF3F, VTN, EXOSC4, TP53, SOX15, TIAL1, MTHFD1, CPSF1, HSPA9,
MRPS31, CPSF6, LDHB, MAP1S, HNRNPA2B1, UTP14A, RPS13, TOX4, POLR2I, MRPS14, SF3B3, RPS4X, CELF2, RPS10, LRPPRC, PLEC, NOB1, EIF4G1, SRSF11, MRPS28, HNRNPK, SEPTIN7, DDX18, RPSA, SNRNP200,
TRA2A, NONO, RPL38, SAFB2, UHRF1, LSM14A, RPS26, IK, DHX15, NXF1, DHX16, TRMT2A, RECQL, NOP53, AIMP1, ATAD3A, NOP14, SUPT4H1, ELAVL1, PPIL4, RPS12, TRIM28, RPS9, SNRPD2, TRIM25,
POLR2H, SRSF1, ZC3H18, RPL36A, LSM7, PABPC1, H1-2, KPNB1, EFTUD2, RBMX, MARS1, S100A10, UBC, POLD3, PTBP1, GVINP1, CSTF2, FIP1L1, GEMIN5, RRP12, RANBP2, SRP14, NOA1, NPM1, ERH,
CCDC88C, SHMT2, POLR2C, TFAM, SF3B2, HSPA8, API5, LSM12, RBM39, MCM5, PTCD3, RPL32, NSRP1, TFB2M, PRRC2A, APP, CPT1A, RPS6, TXN, RPS25, SND1, MRPS2, POLR1C, RPL22, SCAF11,
MARK2, MRPS34, SF3B1, HNRNPH1, HSD17B4, PUS7, RPS8, LSM6, RFC2, EIF3E, CTNNBL1, LSM3, RFC1, COLGALT1, FUBP1, SLIRP, ZC3H15, RPS7, ADCY7, POLD2, RPL17, IARS1, SRSF2, PPP1R10, CAMK2G,
RPL37, SART1, GTF2I, MCM3, PUS7L, RPL5, DDX50, PHF3, PSPC1, RPS24, G3BP1, MRPS11, RFC4, CDC42, RASAL3, IQGAP1, CPSF2, HNRNPH3, PARP1, XRCC6, USP10, RBM14, SF3A3, PTBP3, ILF2,
PRRC2C, SRP9, FUBP3, EIF3D, DDX55, RPS28, HADHB, SON, MPO, HNF4A, RPS27, YTHDF2, KHDRBS1, SRSF5, HNRNPUL2, SEPTIN2, RPS3, ANXA2, SSBP1, DAP3, ARHGEF2, SF3B5, HSPA1B, U2SURP, SFPQ,
H1-5, TRMT6, ALYREF, KCTD12, CIRBP, EEF1E1, U2AF1, XRCC5, EHHADH, ZC3HAV1, MRPS27, FUS, DDX3X, FXR1, PABPN1, GTPBP10, CAVIN1, POLR2A, EIF3H, RPS11, MAP4, MED1, EIF4B, RPL24, LIG3,
AHNAK, LDHA, KARS1, RPS18, USP39, SRSF7, RBM3, ATP5PB, YARS2, DDX21, MGME1, LSM2, COL17A1, RPS21, DDX54, RPS3A, EXOSC5, HNRNPAB, EMG1, RBM12, MRPS18C, HNRNPLL, ACLY, ZNF326, MTDH,
DARS1, TSLIG3A, EIF3K, TAF15, SNRPA1, SUB1, QARS, TIA1, CPSF3, CTNND1, LARP4B, RSL1D1, RPS23, NUSAP1, U2AF2, MSH2, PCBP2, NUDT21, EPRS1, MATR3, RBM26, RNMT, PRPF4, NSUN2, SEPTIN9,
CSDE1, SRSF4, MTHFD1L, EIF3I, AUH, RELB, C19orf53, HNRNPM, H1-10, SYNCRIP, MOGS, SNRPB2, MTREX, HNRNPA3, HNRNPU, CPSF7, RPS17, PCBP1, KHSRP, SNRPD1, DDX17, PABPC4, DDX1, KIFC1, CRYBG1,
TRIM29, RFC5, RTRAF, SRSF6, EIF4H, SERBP1, TUFM, MARK3, STRAP, GTF2B, XRN2, RPP38, PRPF19, KCNAB1, RPS14, SUPT5H, TRMT61A
